Hajdu-Cheney syndrome
Homo sapiens, Rat Genome Database disease ontology annotations

A bone disease characterized by short stature, coarse and dysmorphic facies, bowing of the long bones, and vertebral anomalies that has material basis in heterozygous mutation in the NOTCH2 gene on chromosome 1p12.

Identifier: DOID:2736
Synonyms: acroosteolysis with osteoporosis and changes in skull and mandible; arthrodentoosteodysplasia; arthrodentoosteodysplasias; Cheney syndrome; HJCYS; multicentric osteolyses
Parent terms: is a autosomal dominant disease; is a syndrome; is a Acro-Osteolysis; is a Musculoskeletal Abnormalities
Evidence codes: EXP inferred from experiment; IAGP association of genotype and phenotype; ISS sequence or structural similarity

Genes annotated directly (3):
- NOTCH2 (notch receptor 2): EXP from CTD PMID:21378985; IAGP from ClinVar; IAGP from OMIM; 14 more
- PHGDH (phosphoglycerate dehydrogenase): IAGP from ClinVar PMID:28492532
- TBX15 (T-box transcription factor 15): IAGP from ClinVar PMID:28492532
